GO term: ATPase-coupled monoatomic cation transmembrane transporter activity
Species: Pseudomonas aeruginosa PAO1
Database: Gene Ontology annotations
Description: Enables the transfer of a solute or solutes from one side of a membrane to the other according to the reaction: ATP + H2O + cation(out) = ADP + phosphate + cation(in).
Identifier: GO:0019829
Synonyms: ATP-dependent cation transmembrane transporter activity; cation-transporting ATPase activity
Parent terms: is a monoatomic cation transmembrane transporter activity; is a active monoatomic ion transmembrane transporter activity; is a ATPase-coupled transmembrane transporter activity
Child terms with annotated genes: P-type calcium transporter activity (1); P-type potassium transmembrane transporter activity (4); ABC-type ferric iron transporter activity (1); P-type magnesium transporter activity (1); ABC-type zinc transporter activity (1); P-type zinc transporter activity (2); P-type divalent copper transporter activity (1); proton-transporting ATPase activity, rotational mechanism (2); P-type monovalent copper transporter activity (2)
Aspect: molecular function
Evidence codes: IBA biological aspect of ancestor; IEA electronic annotation

Genes annotated directly (1):
- mgtA (Mg(2+) transport ATPase): enables, IBA

Genes annotated directly: enables, IEA (4):
PA1549, PA2435, PA3690, PA3920

Further genes annotated to more specific terms (9):
atpF, kdpA, kdpB, kdpC, kdpF, PA1429, PA1697, PA3538, znuC
